Organism: Homo sapiens
Source: Probes & Drugs

Targets (12):
- CYP2C19 (cytochrome P450 family 2 subfamily C member 19): biochemical pActivity 5.55
- CYP2C9 (cytochrome P450 family 2 subfamily C member 9): biochemical pActivity 5.6
- CYP3A4 (cytochrome P450 family 3 subfamily A member 4): biochemical pActivity 5.45
- GAA (alpha glucosidase): biochemical pActivity 5.9
- HPGD (15-hydroxyprostaglandin dehydrogenase): biochemical pActivity 4.55
- HTT (huntingtin): biochemical pActivity 4.45
- KDM4E (lysine demethylase 4E): biochemical pActivity 4.45
- LMNA (lamin A/C): biochemical pActivity 4.6
- MAPT (microtubule associated protein tau): biochemical pActivity 4.9
- POLB (DNA polymerase beta): biochemical pActivity 6.25
- RORC (RAR related orphan receptor C): biochemical pActivity 4.9
- SKA: biochemical pActivity 5.55

Compound: ML135
